# RNA-3'-phosphate cyclase activity (GO:0003963)

Organism: Homo sapiens
Source: miEAA, GO Annotations indirect mature

microRNAs (9):
hsa-miR-106a-5p, hsa-miR-17-5p, hsa-miR-7112-5p, hsa-let-7b-5p, hsa-miR-6089, hsa-miR-98-5p, hsa-miR-1288-5p, hsa-miR-615-3p, hsa-miR-1255b-2-3p
